inorganic cation transmembrane transporter activity (GO:0022890)
Mus musculus, miEAA, GO Annotations indirect mature

microRNAs (23):
- mmu-miR-15a-5p
- mmu-miR-1967
- mmu-miR-425-5p
- mmu-miR-582-5p
- mmu-miR-669f-3p
- mmu-miR-212-3p
- mmu-miR-466i-3p
- mmu-miR-340-5p
- mmu-miR-804
- mmu-miR-379-5p
- mmu-miR-298-5p
- mmu-miR-34b-5p
- mmu-miR-467f
- mmu-miR-709
- mmu-miR-136-5p
- mmu-miR-466f-3p
- mmu-miR-329-3p
- mmu-miR-692
- mmu-miR-1193-5p
- mmu-miR-132-3p
- mmu-miR-1839-5p
- mmu-miR-362-3p
- mmu-miR-7b-5p
